Organism: Homo sapiens
Source: Enrichr library Rummagene transcription factors
Set type: gene sets mined from supplementary tables of open-access papers
Resource: https://rummagene.com/

Genes (16):
- PCMTD1 (protein-L-isoaspartate (D-aspartate) O-methyltransferase domain containing 1)
- XKRX (XK related X-linked)
- FGA (fibrinogen alpha chain)
- SLCO2B1 (solute carrier organic anion transporter family member 2B1)
- S1PR4 (sphingosine-1-phosphate receptor 4)
- CD34 (CD34 molecule)
- FGG (fibrinogen gamma chain)
- SELP (selectin P)
- SLC26A4 (solute carrier family 26 member 4)
- VGLL3 (vestigial like family member 3)
- MMP11 (matrix metallopeptidase 11)
- PLPPR2 (phospholipid phosphatase related 2)
- TLL2 (tolloid like 2)
- NXN (nucleoredoxin)
- ATP10B (ATPase phospholipid transporting 10B (putative))
- MFSD2A (MFSD2 lysolipid transporter A, lysophospholipid)

Gene list: PMC6754502-41598 2019 50051 MOESM3 ESM.xlsx-Fay Heat LPS-Gene Symbol IRF6
Study: PMC6754502
